Organism: Acinetobacter baumannii AB5075
Source: iModulonDB, dataset precise139
Method: independent component analysis of an RNA expression compendium
Expression variance explained: 1.92%

Member genes:
- ABUW_6002: hypothetical protein
- ABUW_0230: acetyltransferase, gnat family [Translation, ribosomal structure and biogenesis]
- ABUW_0373: hypothetical protein
- ABUW_0448: HAD-superfamily subfamily IB hydrolase [Amino acid transport and metabolism]
- ABUW_0487: acyl-CoA dehydrogenase [Lipid transport and metabolism]
- ABUW_0556: phage zinc-binding transcriptional activator [Function unknown]
- ABUW_0566: phage tail tube protein [Function unknown]
- ABUW_0634: acetyltransferase, gnat family [Function unknown]
- ABUW_0671: transposase [Replication, recombination and repair]
- ABUW_0809: hypothetical protein
- ABUW_0810: hypothetical protein [Function unknown]
- ABUW_0866: hypothetical protein [Function unknown]
- ABUW_0880: hypothetical protein
- ABUW_0901: hypothetical protein
- ABUW_0904: alkaline phosphatase [Inorganic ion transport and metabolism]
- ABUW_0943: Glycerate kinase [Carbohydrate transport and metabolism]
- ABUW_1267: hypothetical protein
- ABUW_1301: hypothetical protein
- ABUW_1435: hypothetical protein
- ABUW_1494: hypothetical protein [Energy production and conversion]
- ABUW_1525: C4-dicarboxylate transport protein [Intracellular trafficking, secretion, and vesicular transport]
- ABUW_1541: hypothetical protein [Function unknown]
- ABUW_1597: hypothetical protein [Translation, ribosomal structure and biogenesis]
- ABUW_1654: acetyltransferase, gnat family [Function unknown]
- ABUW_1754: acetyltransferase gnat family [Translation, ribosomal structure and biogenesis]
- ABUW_1815: hypothetical protein [Function unknown]
- ABUW_1918: hypothetical protein
- ABUW_1987: hypothetical protein
- ABUW_2019: hypothetical protein
- ABUW_2024: hypothetical protein
- ABUW_2047: hypothetical protein
- ABUW_2343: hypothetical protein [Function unknown]
- ABUW_2553: hypothetical protein
- ABUW_2570: hypothetical protein [Function unknown]
- ABUW_2613: RHS family protein [Cell wall/membrane/envelope biogenesis]
- ABUW_2659: hypothetical protein
- ABUW_2733: hypothetical protein
- ABUW_2739: acetyltransferase, GNAT family [Transcription]
- rnhB (ABUW_2751): ribonuclease H [Replication, recombination and repair]
- ABUW_2795: hypothetical protein
- ABUW_2833: hypothetical protein
- ABUW_2851: Co/Zn/Cd efflux system [Inorganic ion transport and metabolism]
- ureJ (ABUW_2878): urease accessory protein J [Post-translational modification, protein turnover,and chaperones]
- ABUW_2901: activator of HSP90 ATPase [Function unknown]
- pfeA (ABUW_2916): TonB dependent outer membrane siderophore receptor protein [Inorganic ion transport and metabolism]
- ABUW_3015: hypothetical protein
- ABUW_3037: hemerythrin/HHE cation-binding motif- containing protein [Inorganic ion transport and metabolism]
- ABUW_3477: hypothetical protein
- crcB (ABUW_3492): CrcB protein [Cell cycle control, cell division, chromosome partitioning]
- ABUW_3501: hypothetical protein [Function unknown]
- alkB (ABUW_3564): DNA repair system [Replication, recombination and repair]
- ABUW_3621: permease [Amino acid transport and metabolism]
- ABUW_3760: hypothetical protein
- abaM (ABUW_3774): eR transcriptional regulator [Transcription]
- ABUW_3801: hypothetical protein [Function unknown]
- ABUW_3896: hypothetical protein
- ABUW_4015: hypothetical protein
- ABUW_4019: hypothetical protein
- ABUW_4046: hypothetical protein [Function unknown]
- traK (ABUW_4100): conjugative transfer system protein TraK [Function unknown]
- ABUW_4123: hypothetical protein

iModulon: GigA-GigB iModulon
Function: iModulon associated with decreased activity in gigA and gigB mutants
Category: Virulence
